Pcyox1
Mus musculus, miEAA, miRTarBase mature

microRNAs (2):
mmu-miR-181a-5p, mmu-miR-340-5p
